Organism: Homo sapiens
Source: miEAA, GO Annotations indirect mature

microRNAs (22):
- hsa-miR-1-3p
- hsa-miR-103a-3p
- hsa-miR-106b-5p
- hsa-miR-10a-5p
- hsa-miR-142-3p
- hsa-miR-155-5p
- hsa-miR-15b-5p
- hsa-miR-16-5p
- hsa-miR-17-5p
- hsa-miR-186-5p
- hsa-miR-192-5p
- hsa-miR-20a-5p
- hsa-miR-20b-5p
- hsa-miR-215-5p
- hsa-miR-26b-5p
- hsa-miR-30c-5p
- hsa-miR-32-5p
- hsa-miR-335-5p
- hsa-miR-519d-3p
- hsa-miR-92a-3p
- hsa-miR-92b-3p
- hsa-miR-93-5p

microRNA set: phosphatidylinositol phosphate 5-phosphatase activity (GO:0034595)
